Zbtb16 (zinc finger and BTB domain containing 16) (part 1 of 2)
Mus musculus, TFLink, small- and large-scale evidence

Targets (5930):
Strip2, Mapkapk5, H2ac18, Med31, Pcbp2, Dgke, Cnn3, Snx15, Cdc25c, Slc68a2, Mrps21, Gcsh, Tob1, Map3k7, Atf1, Rbpj, Racgap1, Kif14, Ep400, Polr1h, Nck1, Txndc9, Rfc5, Vim, Dlg1,
Hoxa3, Snrpd2, Maf, Pacsin2, Wtap, Hspe1, Adss2, Lmna, Ntaq1, Aars2, Kbtbd2, Etnk2, Letm2, Arl16, 9530068E07Rik, Hnrnpl, Narf, Spag5, Szrd1, Abitram, Rhot2, Fam135a, Mrpl19, Zfp953, Ankrd27,
Arid3a, Dhx40, Snapc1, Ttll12, Acvrl1, Nudcd2, Elac2, Ostm1, Pgm2l1, Trub2, Mak16, Coa4, Slc26a6, Lars1, Hsp90ab1, Hmgb1, Rpl31, Hexd, 2310009B15Rik, Myzap, Nfya, Tef, Mre11a, Ankmy2, Cbarp,
Orai1, Nras, Slc25a26, Qars1, Plk2, Cntnap4, Zbtb8b, Dnajc27, Dock10, Msi2, Uchl5, Idh1, Fetub, Chfr, Psmd10, Stambpl1, 1700113H08Rik, Farsa, H2ac15, Sap30l, Las1l, Papolb, Xrcc1, Gsk3b, Mipol1,
Fibp, Gars1, Hs3st3b1, Tyro3, Trmt6, Cenpe, Mapk3, Prr29, Cox8a, Cenpx, Plod2, Azi2, Dnpep, Nsmce1, Rrn3, Thoc2l, Opa1, Ldah, Map3k14, Prkab1, Ddx19b, Zswim6, Tatdn2, Erp44, Rtn3,
Nup42, Stxbp3, Arid3b, Mrpl43, Pik3ca, Ppat, Etv1, Gltp, Hcn4, Mllt1, Tmbim4, Ccnt1, Selenop, Phf7, Ppib, Lmo4, Rnf5, Ap1ar, Polr3h, Unc5d, Ppp3r1, Mrps18b, Arf6, Cul5, Naglu,
Ap2a1, Polr2g, Pcna, Arhgef40, Marchf10, Zdhhc20, Txnip, Chmp6, Trpc4ap, Ctcf, Shroom4, Mafg, Trmt2a, Exosc1, Frmd6, Ccdc32, Commd6, Btnl10, Ddrgk1, Cks1b, Tacc1, Calm1, Psmb8, Lrrc28, H2bc22,
Isl1, Cdk5r2, Ccdc61, Trappc1, Gpat2, Nudt19, Rnd1, Abca16, Cstf3, Arrb2, Rab39a, Gtpbp10, Psmb3, Sptlc1, Gbp4, A930003A15Rik, Sfi1, Hsf1, Ubiad1, Rrp7a, Sowahc, Tomm70a, Foxa3, Oxct1, Clcn3,
Cdkn1a, Phf20l1, Rapgef6, C1galt1, Hoxa1, Mylip, Sumo1, Zfp623, Sycp1, D1Pas1, Prps1l3, Adar, Kdm4a, Tulp3, Nucleolin, Zfp940, Epg5, Spring1, Srsf11, Cand1, B4galt1, Tecpr2, Flvcr1, Frmd5, Akr1b1,
Dlst, Psmb4, Ndufb3, Ecsit, Maml1, Abhd4, Znhit1, Raly, Wdhd1, Mrps22, Suds3, Eif1, Caprin2, Anapc7, Qser1, Ino80e, Cdca5, Ptgr2, Uba52, Gpr108, Zfp68, Zfp867, Dpp9, Ier5l, Hes6,
Thap4, Xrn2, Adpgk, Cit, Lmbr1l, Zfp689, Igkv2-137, Nectin3, Hip1, Ifi211, Uhrf2, Dhx36, Plk4, Sod3, Tex261, Catsper2, Cox6b1, Nhlrc3, Pex12, Invs, Ndufa2, Jmy, Sart3, Psma2, Cfdp1,
Nhsl1, Cpsf2, Tysnd1, Hint3, Slc37a1, Rnf26, Ilf2, Gnb1, Hsph1, Lrwd1, Gspt1, Ggnbp1, Nmral1, Ptk2b, Gsr, Pdp2, Rida, Dido1, Ube2l6, Tha1, Golga5, Clp1, Sh3bgrl, H3c2, Rab40c,
Mtg1, Alg11, Rgs14, Bpnt2, Numb, Stk40, N4bp2l2, Map3k10, Qrich1, Gm14322, Arl5b, Ywhae, Xpot, Lancl2, Cep290, Mfap1b, Alkbh2, Map3k12, Gatd3a, Macrod2, S100z, Utp25, Drg1, Rplp2, Galnt2,
Ctnnd1, Gns, Wdr48, Siral2, Ndc80, Mcm4, Or4c3, Zscan2, Dtx2, Rfc3, Sema6a, Zranb3, Akirin1, Trim71, Nek1, Incenp, Zfp219, Acaa1a, Nuf2, Fkbp14, Wdr3, Gtf2h2, Nphp4, Frg1, Etv4,
Gpx4, Cdk7, Nedd1, Zc3h11a, Mmd, Gm26920, Tox4, Ier2, Dpm2, Ankhd1, H2bc27, H2ac6, Zfyve26, Etv6, Wdr82, Manf, Smg5, Erg28, Zfp386, Slc25a33, Rps26, Snrpf, Pgap1, Srfbp1, Magi1,
Hdgfl2, Nfe2l1, Agap1, Tubgcp5, Sp2, Zscan22, Spg11, Tvp23b, Klhl7, Tsga8, H2az1, Unc13a, Vgll4, Get1, Eef1g, Arl2bp, Polr3e, Pank2, Sec22a, S100pbp, Zmiz1, Vps13d, Lgmn, Rapgef5, Tmem14a,
Mthfd1, Samd13, Def8, Plekhh3, Ppia, Fbf1, Zfyve27, Or8u8, Smyd3, Lmf2, Dcp2, Sall4, Meioc, Tardbp, Mecr, Foxk2, Gm10382, Dnajc25, Six5, Rps18, Hira, Fbxo48, Ccdc102a, Ddx39b, Epn1,
Dcaf4, Taf6, Tmem219, Ppp2r5e, Cds2, Lfng, Ap4e1, Atpsckmt, Adnp, Mcm10, Tango6, Nfia, Yipf4, Rpl30, Setd3, Srsf1, Srsf3, Atg12, Zfp809, Zfp94, Hagh, Trip6, Nsg2, Gins4, Scpep1,
Ass1, Ing3, Nucb2, Gm20422, Med1, 1110004F10Rik, Slc10a7, Mettl14, G0s2, Zswim1, Zfp27, Nfkbie, Tcim, Setd1b, Erp29, Peds1, Zfp595, Phkg1, Rab5c, Fdft1, Jak1, Banp, Arl13b, Pik3ip1, Tomm40l,
Sik3, Ubfd1, Ccdc186, 2310033P09Rik, Siah2, Dad1, H2ac12, Max, Stk11, Dlg4, Sprtn, Map4, Bloc1s1, Ranbp17, Mul1, Zfp217, Bap1, Kif24, Larp1, Fads2, Fdps, Rps10, Glra1, Ttll7, Aplp2,
Kat6b, Cox7b, Uqcc4, Cdc16, Zfp280b, Rlf, Sanbr, Ankrd13d, Nup37, Diaph3, Zfp655, Ndufaf8, Egf, Ascl2, Rdm1, Rhbdd3, Tbc1d22b, Lhx1, Prmt9, Nmnat2, Pabir2, Mfsd2a, Tyw1, Topors, Mutyh,
Nudt2, Naa35, Lin37, Iscu, Poldip3, Washc5, Snrk, Mrpl34, Brwd1, Celf6, Fam8a1, Usf1, Usp38, Terb2, Eml5, Eif2b4, Hif3a, Dcun1d4, Ndn, F11r, Mcrs1, Rnaseh2b, Tmbim6, Prpf38b, Nap1l4,
Sel1l, Coq6, Gadd45b, Katnb1, Upf3a, Nqo1, Tbc1d31, Fbxo5, Sbno1, Cript, Flcn, Cul4b, Mccc2, Rnf8, Sar1a, Psmd3, Abcg2, Lnx2, Ndufaf1, Mtx1, Gpd1l, Eif3h, Habp4, Nmt1, Aida,
H2-Q7, Hmgn5, Dennd1a, Chmp3, Nup214, Esrp1, Otud6b, Wdfy2, Smc1b, Prr3, Bcl2l13, Synj1, Mtf1, Dusp10, Gin1, Gnaz, Irf3, Arfgef1, Pdk2, Cth, Rmdn3, Tcp11, Fn3k, Rpn2, Arhgap35,
Rtkn2, Dhx8, Taok2, Kcnc3, Crebrf, Zfyve21, Mblac1, Epb41, Rasal3, Scaf1, Snx16, Nuak2, Pcbp3, Dpy19l3, Ajuba, Dcaf10, Ubap2, Dvl1, Polk, Rassf2, Armc1, Ddit4, Zfp28, Ccnyl1, Kantr,
Ppm1d, Msh5, Hoxc13, Tmem147, Rps15a, Fbxo24, Rbbp6, H2aj, Pkig, Pelp1, Ppp2r3d, Rxrb, Mbtd1, Ubl3, Ctnnbip1, Gtpbp1, Ndufs8, Mknk2, Tecpr1, Imp4, Herpud1, Hycc2, Csmd1, Map9, Dydc1,
Ubc, Arhgap26, Lsm5, Eef1akmt3, Etfa, Lrrfip2, Abi1, Pcdhgc3, Cox11, Cyct, Kmt5a, Mvd, Stip1, Dnajc5, Wdr6, 4933427D06Rik, Ppp5c, Ppm1b, Rhob, Ubald1, Zfp189, Nckap5l, Det1, Ube2o, Ube4a,
Tctn3, Fancg, Synpr, Cwf19l1, Ktn1, Sft2d1, Osbpl8, Tcf25, Gpr180, Ift20, Cby1, 4930550C14Rik, Eid1, Cux2, Rpl18, Pex13, Ints14, Gm12258, Gbp8, Aup1, Faap20, Dele1, Gabpb2, Rps14, Baalc,
Poglut2, Necap1, Cxxc1, Il16, Igsf9b, Thumpd1, Per1, Cdk12, Psmd4, Fam178b, Zbtb32, Rcl1, Ttk, Mif, Rbm34, Hibadh, Eif4a1, Ccdc85c, Nfat5, Zfp169, Il3ra, Zmat2, Pfkfb2, Cd68, Polr2j,
Usp37, Rnf141, Zng1, Ostf1, Ide, Mfhas1, Taf10, Sla, Sdf2l1, Calr, Fbxo11, Sting1, Eloa, Scnm1, Krtap1-5, Arpc4, Ankzf1, Gsta4, Pcnx3, Erich1, Lmo7, Cabin1, Rbm8a, Hyi, Caprin1,
Ppp2r5a, C1qtnf6, Otx1, Cimip3, Map3k15, Mcl1, Atp1a1, Hmgn3, Sec23b, Faap24, Gosr2, Traj46, Ewsr1, Cd2bp2, Nol10, Aamp, Hdac4, Ksr2, Mpnd, Nabp2, Pramel1, Ash1l, Mrnip, Fbxo9, Abtb2,
Elmod3, Tfr2, Ube2i, Atp6v1d, Glipr2, Rpl19, Klhl29, Eif5, Ubqln4, Ptpn3, Rpusd2, Zbtb8os, Spc25, Mctp1, Ccng2, Polr2b, Wasf1, Gm16253, Atg4a, Smc4, Bsdc1, Igfbp6, Slc25a25, Rpl4, Cenps,
Neurl4, Plekha4, Pcca, Zfp280d, Sspn, Wdr44, Isoc2b, Stra8, Lman2, Mdga2, Tbcc, Pogk, Tex14, Bacc1, Frem2, Tarbp2, Hras, Pfkfb1, Slc30a6, Ier5, Ilrun, Gm4792, Cotl1, Idi1, Psmc2,
Ndufb5, Gtf2h5, Mettl8, Trpm7, Plekhj1, Tcf3, Lrrc51, Ush1g, Tssk6, Ap5s1, H2-Eb1, H2ac8, Brca1, Ncapg, Snrnp200, Pfdn4, Chaf1b, Gale, Fam149b, Ipo8, Tex11, Vapb, Csnk1d, Kank3, Vps37a,
Erg, Nap1l2, Dgat2, Cep192, Alyref, Tada3, Lgals1, Rabep2, Skp2, Cyp2r1, Oxnad1, Zfp937, Naa50, Trir, Fam220a, Edc3, Armh1, Nsa2, Ankrd13a, Srsf5, Mrpl30, Pak4, Zfp384, H2-DMb1, Usp2,
Cd320, Dock11, Tle1, Mob1b, Sumo3, Cul9, Gm20458, Haus2, Kmt5c, Xlr, Cenpu, Syn1, Tfec, Adam19, Cep152, Phax, F8, Coxfa4l2, Bsg, Mcoln1, Rsl1d1, Trmt61a, Gatad2a, Mrpl57, Ect2,
Snapin, Cytip, Acd, 2200002J24Rik, Ppp1r3b, Phf12, Evi5, Wdr26, Med17, Tgif2, Eef2, Rpp14, Pemt, Srr, A730061H03Rik, Mbip, Lig1, Nabp1, Dennd6b, Trafd1, Ocln, Gm29609, Nsd3, Fam133b, Tmed2,
Heca, Cc2d1a, Cpd, Coa5, Unk, Abat, Xbp1, Ccdc88b, Atrx, Smyd2, Gpr19, Dolk, Rpl24, Sec63, Pfn4, Zfp839, Epc1, Psmb1, Cfap47, Tex13c2, Fn1, Eef1akmt1, Strip1, Cep41, Fbh1,
Atp6v0a1, Erlin2, Gcfc2, Pole3, Dus1l, Lrrc46, Cenpt, Gpatch2, Dpy30, Dctn3, Mtmr9, Cmtr1, Myef2, Med28, Klc1, Tmem198b, 8030474K03Rik, Rasal2, Tpp1, Ift172, Manba, Naa60, Anapc2, Snx25, Btf3l4,
Nup155, Crebzf, Pgk1, Cpt1c, Sun2, Nadsyn1, Relb, Gaa, Agpat3, Gfra1, Arhgap24, Rccd1, Zbtb37, Snrnp25, Trmt10c, Pdik1l, Nphp1, Pja2, Usp10, Cfap20, Syt14, Dnajc7, Ccdc38, Hnrnph2, Trappc2l,
Nkx3-1, Snhg16, Tnpo1, Tmem69, Slc35f5, Orc4, Lss, Akap10, Gmfg, Pdgfra, Khsrp, Trp53rka, Gm10699, Rps17, Pcdh12, Selenok, Pdcd7, Arid1a, Foxc2, Brpf3, Polg2, Rmnd5b, Atp5pd, Traf7, Egr4,
Arhgdib, Ccnd3, Ssc4d, Uqcc5, Eif2b1, Ate1, Aldoa, Tent5b, Usp22, Atl2, Aaas, Pola1, Plekha1, Golph3, Prkrip1, Spg21, Ccnj, Tmem97, Kcnn2, Tmtc4, Zfp414, Mettl23, Gm26965, Ypel3, Clasrp,
Zfp41, Apc2, Ddx20, Fbxo36, Pin4, Hook2, Map2k2, Slc38a7, Xrcc3, Mrpl50, Ptch1, Arhgef7, Ccdc184, Tmem8b, Magi3, Dnajc24, Lnpk, Tmem222, Ift57, Mfap1a, Tsc1, Maea, Kpna1, Fastkd3, Tmub2,
Ube2e3, Toe1, Oaz1, Smoc1, Cdk5rap1, Idh3a, Gga3, Fahd2a, Engase, Snx14, Tomm20, Sil1, Slc35e1, Bcl7b, Ncapd2, Atxn7l3, Ash2l, Pdcd5, 4933430I17Rik, Mia3, Kmt2e, Mcm6, Ppp2r5d, Tmem53, Ibtk,
Napa, Gmppa, Actr1b, Mtmr12, Crebl2, Ift46, Gmfb, Plekhm1, Mea1, Sf1, Hyal2, Syt1, Spink10, Nktr, Lmtk2, Chtf18, Syk, Zfand6, Thoc6, Nsl1, Enoph1, Oscp1, Rasa3, Rpf2, Pa2g4,
Cops4, Thrap3, Cul4a, Por, Fdxacb1, Ip6k1, Vwf, G6pdx, G6pc3, Ormdl3, Upf3b, S1pr2, Mims1, Zmym6, Tti1, Kiaa0895, Slf2, Fam110a, Npm1, Sla2, Iqsec1, Rgs9bp, Peg12, Naa25, Nr5a2,
Acad8, Neil2, Trmt13, Rbm25, Pus3, Lca5, Cert1, 2610008E11Rik, Zfp810, Wdtc1, Pcmtd1, Prpsap1, Bach1, Impdh2, Mpzl1, Fosb, Fam174a, Ndufv1, Tmem234, Chmp1a, Gclm, Plod3, Dhrs1, Pabpn1, Prpf6,
Imp3, Hnrnpll, Tbpl1, E2f2, Ccna2, Dmrt2, Orc1, Cpap, Ak8, Emc10, Edf1, Commd4, Lrp1, Sars2, Paxip1, Trappc9, Magel2, Madd, Fgd6, Dhx29, Ap3s2, Msh3, Cks2, Atg9a, Txndc15,
Yipf6, Ipo9, Ric1, Phkb, Gstz1, Zfp346, Tada2b, Mcts2, Mindy1, Wdr46, Ltbp4, Aco2, Cenpi, Preb, Chek1, Purb, Cep250, Mvb12a, Zfp800, Scrn3, Pla2g15, Kazald1, Copg2, Gabarapl1, Eif4g1,
Derl3, Pno1, Ppan, Mrs2, Srpk2, Zfp65, Camkk1, Ywhaq, Exosc10, Akt2, Aldh4a1, Hspa8, Psip1, Nkrf, Chchd5, Elp2, Wapl, Atg16l2, Xndc1, Sc5d, Zmynd8, Rft1, Mrrf, Dusp7, Ssrp1,
Smyd4, Xntrpc, Kin, Shmt1, Chchd2, Ntan1, Slc38a10, Map10, Eif1a, Ubn2, Sgsm2, Saxo6, Psmd9, Itga6, Ift56, Cdr2, Arhgap28, Acta2, Bnip3l, Cd4, Ipo4, Ncoa5, Polg, Hacd2, Nup210l,
Setd5, Ppp1r13l, Sgcg, Surf1, Alkbh4, Birc2, Prmt3, Pin1, Trim26, Homez, Gsto2, Unkl, Hist1h2ap, Slc2a6, Fkbp7, Aim2, Srgap2, Cnpy4, Samtor, Ndufaf4, Arid5a, Cdv3, Pcyt2, Noc4l, LTO1,
Kif18a, Nfyc, Sec16a, Gphr, Dnah6, Tesk2, Lsm8, Fosl1, Khdrbs2, Zcchc9, Cpne1, Adgrv1, Cstf1, Mrps28, Tmem242, Cchcr1, Nsmce3, Dapk3, Xlr3a, Hspb6, Col9a3, Cenpl, Zer1, Bbx, Ube2e2,
Bbip1, Golga7, Abca8a, Atxn1l, Tmem108, Camkmt, Slc4a7, Zc3h3, Gas1, Iqgap1, Shprh, Phf20, Chmp7, Gm15091, Wars1, Mybl2, Nemp2, Rnf39, Ddx19a, Set, Aars1, Spry1, D5Ertd579e, Rab8b, Trim24,
Mbd2, Mat2b, Tmem260, Parp2, Tcea1, Tsacc, Actn3, Fignl1, Mbnl1, Igf2r, Zfp609, Hmgn1, Ppp1r10, Serinc1, Ptp4a2, Ssmem1, Kbtbd8, Larp1b, Creld1, 4930469K13Rik, Tnks2, Pgp, Rpsa, Igkv1-35, Cited1,
Ppp4c, Sertad2, Bclaf1, Cyp51, Arfip2, Gripap1, Lsm3, Zfp292, Gm9, H2ac10, Srp9, Katnip, Fbrsl1, Ncaph2, Got1, Sash1, Inpp4a, Rps19, Foxo1, Srebf1, Rab24, Brox, Xlr5c, Zfp456, Atp4a,
Arf4, Zmym5, Fadd, Pigl, Rnf103, Dvl2, Sucla2, Med14, Dcps, Tatdn3, Tspyl5, Kxd1, Gpc2, Wipi2, Rsad2, Kctd5, Slc25a3, Erh, Jakmip1, Rnf167, Gm28044, Cwc15, Slc72a1, Mis18bp1, Bcar1,
Saraf, Gucy1b1, Isca1, Entpd7, Ddt, Timm9, Rsbn1l, H2-Ab1, Trap1a, Dnmt3l, Drosha, Stam2, Slc25a36, Zic5, Ss18l1, Fra10ac1, Qdpr, E130114P18Rik, Tbck, Slc30a1, Elk1, Fyco1, Wdpcp, Camk2b, Rtf2,
Stard3nl, Prr13, Cib2, Prkar1a, Oprm1, Clcn7, Ptcd3, Zfp81, Scg3, Ptprs, Ndufs4, Eif4g2, Ino80, Scn7a, Golga4, Nid2, Nipal3, Bop1, Vash2, Rad54l, Nfatc2ip, Shmt2, Syvn1, Pds5a, Flad1,
Rbm6, Cln8, Magoh, Prkcz, Kctd19, Arhgef10, Prpf40a, Lcorl, Ucp2, Eif3m, Paics, Rras, Taok1, Stk11ip, Nol8, Phlda1, Mysm1, Amer1, Rab4b, Mri1, Ubl7, Plekhs1, Ogdhl, Nipsnap2, Dao,
Natd1, Rrp36, Paf1, Gm11992, Magohb, Dohh, Csk, Zc3h18, Dus2, Fam227a, Tom1l2, Wrnip1, Vdr, Spata17, Mrps7, Fthl17b, Ddx10, Vps51, Tsku, Chpf2, Abhd17c, Nxf2, Lemd3, Tpx2, Fntb,
Zfp1004, Proser3, Cntn1, Naa40, Gosr1, Sh3bp1, Ccne1, Inka2, Mprip, Skap2, Ttc14, Ubac1, Ccdc163, Asph, Rnf19b, Akr1c14, Gls, Ap3m2, Meiob, H2ac11, Pdcd11, Ipcef1, Sarnp, Clk1, Klhdc9,
Tbc1d17, Ess2, Fbxo42, Adam11, Pcdh9, Plekha5, Gja6, Gpcpd1, Cenpk, Zfp513, Slmap, Nudt1, Xkr6, Ltv1, Acadsb, Paip2b, Cyb5r1, H4c1, Sox12, Cops2, Gdpgp1, Septin9, Cdc25a, Etv5, Akap8l,
Msl3, Fnip1, Rpia, Klhdc4, Rftn1, Pglyrp2, Pcnt, Cdkn3, Aipl1, Dctn6, Lonp1, Ppp1r35, Ddx3x, Otop2, Cfap251, Ecd, Dhcr24, Kcnt1, Insr, Bysl, Efcab11, Slc4a1ap, Rmi1, Dcxr, Fam98c,
Acly, Dgcr8, Trrap, Braf, Ube2d2a, Yae1d1, Ccdc28a, Nprl3, Rpl37, Nkap, Fam13a, Gm21972, Tmem160, Fam204a, Gstt1, Grin1, Ints9, Idh3b, Tfrc, Jarid2, Aip, Dctpp1, Lsm14a, Nphp3, Rbbp4,
Efnb2, Wdr75, E2f8, Zbtb17, Ptrh1, Zfp661, Gpr132, Prrc2a, Ribc1, Sh3gl3, Gpr137c, Ranbp1, Trp53inp1, Dbt, Mbtps2, Ankrd40, Ralgps2, Arl6ip5, Rae1, Ptcd2, Selenoi, Gng7, Gsk3a, Supt16, Sirt2,
Foxj3, Lamtor4, Dnttip1, Aldh16a1, Elovl6, Phb2, Crk, Ncam1, Xpnpep3, Zfp87, Opn1sw, Zyx, Sod2, B2m, Actl6a, Jpt2, Nopchap1, Cgrrf1, Alg5, Hsd17b8, Kdm5b, Slx4, Popdc1, Nfkbil1, Crocc,
Septin10, Nelfa, Zfp281, Ppp1r11, Ythdf3, Larp4b, Epha4, Rfc1, Rbm45, Smn1, Phactr4, Pus10, Or4c111, Dnajb5, Sh2d5, Stap1, Mrpl55, Dhcr7, Eif3l, C1ql1, Dusp8, Zfp69, Mcm3ap, Tob2, Dmxl1,
Zfp467, Gnl2, Ccnb1, Chuk, Rsbn1, Kntc1, Ube2n, Pcdhgc4, Jpt1, Tomm5, Ssb, Trappc8, Tubgcp3, Opa3, Nova1, Chp1, Rbfa, Pnpla2, Rbmxl1, Htatsf1, Cct5, Dmap1, Gm43552, Cnot6, Cnot10,
Zdhhc5, Rsl24d1, Adnp2, Hcfc2, Frg2f1, Utp3, Bche, Rpl6, Morf4l1, Soat1, Nudt18, Acsl3, Dimt1, Sugct, Borcs5, Morn4, Irf1, Pop5, Elof1, Mtbp, Abca7, Map1a, Dars1, Paxbp1, Ctdsp1,
Calcoco1, Diaph1, Rsph4a, Garin5a, Zfp266, Stk38l, Trp53inp2, Asxl1, Grep1, Marchf7, Rictor, Leprot, Cdk2ap2, Ncapg2, Tmem183a, Hmbox1, Mettl4, Ggt5, Clasp1, Vezf1, Thop1, Lsm12, Slc25a11, H2bc18, Lyst,
Wdr5b, Pfdn5, Ints13, Hycc1, Mtnap1, Snx32, Polr3k, Ssbp3, Stag2, 1700109H08Rik, Anapc11, Gbp6, Psme3, Gps2, Abhd13, Snd1, Dalrd3, Chga, Fam117b, Afg2a, Nanp, Gm42878, Clcn2, Mecp2, Mlycd,
Lasp1, Mrpl28, Ube2v1, Tinf2, Trac, Gnai2, Slc25a29, Snx5, Rbm22, Mdn1, Ip6k2, Hnrnpdl, Taf1d, Rpl26, Dld, Apbb3, Arfrp1, Srrm1, Tmem209, Nono, Socs5, Katnal2, Stradb, Picalm, Bet1,
Cfap36, Vbp1, Clptm1, Yif1a, Fkbp2, Surf6, Ticrr, Pcyt1a, Odad3, Ndufb6, Slc35b4, Bckdhb, Ppcdc, Sass6, Kat5, Oser1, Immp1l, Rnf157, Nsun3, Mbd3, Foxj1, Sirt4, Entpd1, Tbl1x, Thg1l,
Fam131a, Slc9a1, Gm21974, Rpl10, Hk2, Slc26a2, Ttc16, Mbtps1, Bnc2, Hint2, Pak1ip1, Adam17, Syf2, Wdr4, Os9, Rpl18a, Ramp1, Pfdn6, Sfpq, Spata22, Ube2t, Nacc1, Septin2, Rpl23a, Gbp9,
Leng8, Cdk4, Uspl1, Pip5k1c, Morf4l2, Tcirg1, Pex1, Jmjd6, Mrpl51, Dlat, Ap1s2, Atg2a, Slc71a2, Baiap2l1, Ribc2, Asb15, Psenen, Ndufa10, Cfap184, Itsn1, Sp1, Copg1, Ankrd50, Ccdc34, Cbr4,
Cyb5d1, Pgam5, Pbld1, L3mbtl4, Acbd4, Tmem129, Orc2, Tpra1, Kansl3, Rcbtb2, Pcif1, Rnf34, Top2b, Stambp, Topbp1, Mettl6, Camk2g, Pcnp, Dcaf1, Ndufv2, Ciao1, Lysmd1, Morc3, Pgap2, Phf8,
Snf8, Edem3, Lrrc24, Ubac2, Rtca, Kif22, Rrp9, Itgal, Mrpl2, Garre1, St3gal3, Timm50, Ndufaf2, Pycr2, Rgmb, Anp32e, Zfp653, AB124611, Tfip11, Yy1, Rps29, B3gat1, Sfxn5, Irs4, Ccdc148,
Srebf2, Pask, Prr23a3, 2610318N02Rik, Ergic2, Scly, Dazap1, Pom121, Vps37b, Zkscan2, Pomgnt1, Srsf2, Ddx27, Tchp, Rwdd2a, Xpo7, Dhrs13, Fkbp5, Mis12, Skic8, Frs3, Tars2, Lrp2bp, Dnajb9, Prss48,
Pif1, Rdh5, Irs2, Gpn1, Elovl5, Mkx, Ctnnbl1, Aldh1l1, Fbxl6, Ppig, Tmem230, H2-Aa, Pip4k2b, Slc25a42, Nrip3, Nutf2, Zbtb9, Emg1, Skida1, Slc25a1, Ikbkg, Nicn1, Polr2l, Mfsd8, Rc3h1,
Cndp2, Celf3, Rora, Dnaaf19, Cenpq, Irf8, Capn6, Med22, Zfp24, Mus81, Kifbp, Atxn7l2, Zcchc7, Cfap97, Zkscan1, Spp1, Ezh2, Dffb, Pkp4, Ints2, Zkscan14, Morc2a, Ung, Nudt21, Vcf1,
Tes, Cyc1, Klf5, Dlgap1, Fscn1, Rb1cc1, Cct7, H3c1, Slc35b1, Rbm18, Usp20, Gm10837, Pds5b, Usf3, Nol9, Nsun6, Ano6, Cdipt, Dgcr6, Pdia3, Egr3, Glyr1, Ppm1e, Herc2, Mdm4,
Napg, Cwc25, Zfp933, Slbp, Fbxl18, Selenof, Uchl3, Tmem231, Alkbh6, Stx16, Pabir1, Limd2, Vdac2, Ggnbp2, H2bc7, Fbxl20, Thtpa, Atp5f1c, Rbm15, Mxd1, Cd274, Rnf40, Hars1, Agl, Arhgef9,
Susd6, Pias4, P4ha1, Denr, Pheta2, Pyroxd1, Zbtb10, Pja1, Maf1, Nucb1, Guk1, Kbtbd7, Rapsn, Nvl, Bcl6, Txnl4b, Ccdc107, Serinc3, Sec61g, Slc20a1, B4galnt4, Siah1b, Crtc2, Map6, B9d2,
Zbtb26, Tlk2, Bend3, Tubg2, Nab2, Dcun1d5, Mkks, Iffo1, Apex2, Ythdc1, Slc39a3, Irak2, Tnks, Rps5, Myd88, Rcor1, Rnf126, Hbp1, A830005F24Rik, Trip4, Exd1, Capns1, Hnrnpa1, Ephb3, Izumo4,
Efcab14, Eml2, Dpp3, Tars1, Sv2c, Cenpp, Snrnp27, Sapcd2, Ccnf, Grk6, Eif4a3, Stk31, Fcho2, Bag6, Lamtor5, Gle1, Pitrm1, Tab2, Hnrnpu, Hps1, Ppp1r16a, Icmt, Oxa1l, Cobll1, Actn1,
Igsf9, Gm5444, Tmem63b, Taf6l, Kcnk2, Lsm2, Smarca5, Tdrd3, Gm5475, Hmgb2, Galnt10, Supt7l, H2bc14, Mettl17, Mrpl24, Tirap, Ogfod1, Gm28036, Insig2, Traj44, Rad51d, Hps5, Epo, Syngr1, Rusc2,
Zswim7, Git2, H2bc9, Nherf1, Rcor2, Thap1, Taf1a, Frs2, Dnajc4, Zfp40, Tubgcp6, Pex11g, Zfp143, Taf4b, Polr1c, Banf1, B4galt3, Isyna1, Rwdd4a, Echdc3, Zfp706, Zfp866, Pkn2, Cish, Ptrhd1,
Ddx43, Slc9a9, Ankrd17, Sh3bgrl3, Cep83, Gas2, Tfcp2, Brms1, Cadm3, Zfc3h1, Vma12, Ube2z, Ipo7, Ubb, Psma7, Clptm1l, Snrpg, Zfp874b, Mrpl40, Cops7b, Rabl3, Atad2, Cnot3, Cdc45, Zc3h13,
Piwil2, Tmem79, Kcna1, Acat1, Wsb1, H2-T24, Glb1l, Dcaf8, Id4, Foxred1, Zgpat, Cebpg, Dhfr, Apex1, Mphosph10, Zfp593, Gm14443, Aar2, Ttf2, Akap12, Camta1, Dcun1d1, Cep104, Kdm6a, Snx18,
Abce1, Ado, Tstd2, Kdm3a, Mxi1, Pclaf, Fastkd1, Man2c1, Wiz, Gzf1, Pigk, Nsfl1c, Hsdl1, Spo11, Spag9, Uba6, Zfp148, Rpl21, Creg1, Btrc, Nudt13, Hps4, Irf2bpl, Fem1a, Phospho2,
Kifc5b, Bcl6b, Rps3, Gart, Them6, Zfp428, Aig1, Rundc3a, Araf, Gtf2a2, Ppp1r12b, Lrp10, Phf3, Irgm1, Matr3, Usp8, Nelfe, Maskbp3, Pcid2, Tbl1xr1, Hoxb2, Faf2, Nme3, Rbm7, Tpk1,
Gar1, Bloc1s4, Lrig1, Rbx1, Sephs2, Ccni, Lypd9, Rab28, Cdc73, Bzw1, Srsf10, Capsl, Bltp3b, Tax1bp3, Uap1l1, Cdc42, Tyw2, Pwp2, Pih1d2, Mterf3, Mrpl21, Bhlhe41, Xrcc4, Tcof1, Slc17a5,
Oard1, Ttpal, Paip2, Il1rl1, Akap11, Ltbp1, Sdhb, Usp53, Coro1c, Tespa1, Actb, Dusp2, Dxo, Zfp383, Ctsd, Cpsf1, Gemin8, Phka2, Rpl9, Fanci, Pnisr, Chac2, Phf6, Ddx17, Plgrkt,
Lpar2, Pak3, Slc25a4, Slc37a3, B3gnt9, Ppp2cb, Slc60a2c, Cirsr, Ufsp2, Zhx2, H13, Eif3k, Coq5, Slc1a5, Ppm1g, Tnrc6c, Mael, Atf5, Btn2a2, Agfg2, Osbpl2, Thada, Hyls1, Trmt1, Sgf29,
Dynlt5, Gm10717, Gm14401, Ext1, Rnf25, Arpc3, Pqbp1, Zxdc, Smarcal1, Lsr, Ss18l2, Arih1, Rab2b, Setdb2, Cblb, Ulk2, Ing4, Terf2ip, Ppm1l, Cnep1r1, Rab3d, Ccnk, Prkaca, Dcph1, Hnrnpa3,
Cabyr, Rad18, Dpm1, Rnf181, Mlf2, Tmem107, Dnajb4, Dcaf17, Isoc2a, Ist1, Agpat5, Tomm7, Pum2, Saal1, Ubr3, Mtch1, Rogdi, Lrch4, Strn3, Pkia, Gm10392, Rere, Ptpn13, Clta, Odad4,
Rbm3, Foxp1, Tubb4b, Bcas1, Lrrc74b, St7l, Golt1b, D16Ertd472e, Capza1, Lin54, Zfp35, Rnaseh1, Ptpdc1, Ezhip, Nop2, Ska2, Mtmr3, Frat1, Med21, Sult4a1, Dctn2, Nxnl2, Foxn3, Mitd1, Acap2,
Cd93, Bola2, Tomm22, Tmem175, Dag1, Tcf4, Gm7008, Ptch2, Gm26938, Timm13, Atp5mc1, Id2, Gpalpp1, Ipo5, Chac1, Emc3, Adgrb3, Zfp263, Taf5l, Alpk1, Evi5l, Zbtb7b, Smarcad1, Lcmt2, Rtl6,
Pold2, Cacybp, Cfh, Akt1s1, Zswim4, Acyp1, Zfp91, Ralbp1, Gmppb, Fmc1, Pfkfb4, Atp6v1a, Spryd3, Yy2, Ppm1a, Cep85, Pank3, Ptpn4, Timm44, Serf2, Gm20715, Wdr89, Ctns, Col12a1, Slpi,
Kdg4, Zfp322a, Lbr, Nup58, Rps21, D3Ertd751e, Zfp597, Srek1ip1, Map2k4, Itgb3, Fam168a, Xlr3b, Thbs3, Mpc1, Rpl3, Dnajc13, Mrps31, Creb1, Ddx55, Smndc1, Gm10719, Ppp2r1a, Brdt, Cnnm2, Exd2,
Rnf187, Mt1, Polr1d, Iftap, Zfp316, Gnb2, Ptdss2, Fance, Tial1, Bcl10, Dbr1, Tmem116, Ubr4, Gk5, Slc46a3, Mamstr, Nkx6-1, Mtnd3, Rab13, Ndufaf5, Mapre1, Ppp2ca, Icos, Atp6v1c1, Oxsm,
Zrsr2-ps1, Cyb5a, Ssna1, Calr3, Caml, Esco2, Mrps17, Chchd4, Mvk, Hars2, U2surp, Eif3a, Mtfr2, Lsm4, Pmvk, Mia2, Stk16, Pgpep1l, Il4i1, Atp8b2, Vrk1, Urod, Znfx1, Kat2a, Fat1,
Ppp1r15a, Cep164, Spns1, Bckdk, Acacb, Atm, Lypd6, Myl12b, Osbpl7, Mplkip, Ppef2, Rtl8b, Kctd7, Spaca9, Nr3c2, Aurkc, Ints4, Rimklb, Tm9sf1, Cep57, Rps13, Zdhhc4, Mpped2, Rpl28, Mgat4a,
Orc6, Gas2l3, Prkra, Btbd18, Zfp871, Zfand2a, Rasd1, Cyb5rl, Triap1, Aasdh, 9430015G10Rik, Ezr, Ap1b1, Tex9, E4f1, Dlx6, Ap3s1, Zfp62, H2bc21, Zfp961, Abhd18, Mbd4, Mpst, Caap1, Actr10,
Nfkb2, Ube2s, Epop, Akr7a5, Cerkl, Lmcd1, Mettl1, Per3, Rbm27, Pikfyve, Wdr59, Cfap69, Apoc2, Zfp120, Fzd1, Tmem120a, Mthfd2, Eaf2, Rasgrp4, Skap1, Neurog3, Trim17, Ikzf5, Mfsd11, Eif2b2,
Fam185a, Ogdh, Dcaf15, Sri, Marchf3, Elp1, Mtor, Prrg2, Arb2a, Ppil4, Fv1, Neil1, Ttf1, Shisa7, Cwc22, Dzip3, Fbxw9, Pals1, Nanos3, Stil, Slx4ip, Pitpna, Smarca4, Isy1, Hykk,
Fchsd2, Naa38, Glod4, Fbxl14, Brf1, Taf7l, Uty, Snrnp35, Emc8, Ptpa, Sugt1, Ttc23, Mettl3, Fhip1b, Ino80b, Mrm1, Dnd1, Zfp941, Slc41a1, Ssr4, Nfxl1, Brms1l, Pld2, Sec61a1, Casp9,
Golga3, Wdr74, Alg8, Mydgf, Gstcd, Top2a, H2-K1, Ndufs6, Rhbdd2, Atp6v1b2, Klhdc3, Ypel2, Tmem43, Dph3, Dolpp1, Esyt1, Pot1a, Klhl15, Snx27, Srrm2, Bmal1, Rangap1, Drc11, Zcwpw1, Supv3l1,
Nos1, Scaf8, Tut1, Atp5mk, Ints10, Usp29, Zfp46, Washc1, Adamts6, Erlin1, Actl6b, Zbtb18, Rtraf, Wbp1l, Cinp, Prelid1, Rnf7, Otud3, Mcm8, Sycp3, Nop56, Mtrr, Stk25, Maneal, Slc27a4,
Rpl13, Ccdc22, Ier3, Trmt44, Rpl23, Cramp1, Gpbp1, Inhca, Ivd, Man1c1, Mdh2, Pola2, Psmg1, Myl12a, Kat7, Polr1a, Etl4, Rab5a, Usp42, Bcl2l1, Tbl3, Mns1, Iqce, Srxn1, Dcaf6,
Ncor2, Arl6ip1, Fndc3c1, Loxl3, Inpp5a, Vps52, Mturn, Ywhaz, Btaf1, Churc1, Aimp2, Catsperg1, Nck2, Ebf3, Nucks1, Ngdn, Unc13b, Dhx33, A430033K04Rik, P2rx3, Ap2b1, Znrd2, Nfyb, Stard4, Med30,
Acox3, Qtrt1, Phf21b, Tex19.1, Tpd52l2, Idnk, Tmsb15b2, Emc6, Kif17, Brip1, Endov, G430095P16Rik, Miip, Dusp6, Uxt, Mrps18c, Aunip, Umad1, Chd6, Golph3l, Tubb2a, Alkbh3, Dock3, Ppm1k, Ap4b1,
Pcyox1l, Ubp1, Ndrg4, Ssr3, Ube2h, Dynlt2b, Dnajc10, Nsdhl, Tmod1, Vill, Zfp202, Slc25a35, Tacc3, Haus8, Adamts17, Cfap77, Nbeal2, Skic2, Cdc42bpg, Klhl24, Haus7, 4933406P04Rik, Tbrg4, Sec14l5, Map2k7,
Zfp457, Map7d1, Limk2, Gria2, Med6, Cdan1, Scrib, Mrtfb, Kctd9, Mrps14, Ccm2, Klf11, Gid8, Nf1, Drc10, Exoc1, Pwp1, Vwa3b, Radil, Abhd17b, Bccip, Polr2a, Pnpo, Kyat3, Nmbr,
Ppwd1, Eif3g, Ccdc57, Stx18, Arid4b, Pign, Rrp1, Herc6, Dnajb1, Fancb, Mief2, Mapda, Harbi1, Ctbp1, Ppp1r3f, Gla, Eif2b5, Rraga, Pbrm1, Polq, Tor4a, Emc7, Csnk2b, Eno4, Traj40,
Cpeb3, Srsf7, Tspan33, Cse1l, Fos, Emd, Atp8a1, Mrpl49, Rtn4ip1, Tsn, Ddx49, L3hypdh, Dclk2, Slc12a2, Aga, Eny2, Btg2, Anapc10, Orai3, Tspan8, Pcf11, Kif18b, Atp23, Naga, Marchf8,
Smu1, Smpd3, Cadm2, Ccdc59, Ncdn, Amdhd2, Hnrnpf, Rnpc3, Zfp566, Sphk2, Tbcd, Dis3, Rpl10a, Asphd1, Capn10, Hnrnpc, Zfp945, Ercc6l2, Tmem60, Chst11, Marchf2, Pnma1, Rbm39, Hspa4, Rpl13a,
Cdnf, Mettl15, Phkg2, Rassf1, Bcl3, Hsf2bp, Scfd1, Cs, Grcc10, Sigmar1, Slc33a1, Rtn2, Nos1ap, Ccnt2, Fryl, Disp2, Mboat2, Adam9, Xlr5a, Slc35f6, Wwox, Cdca2, H2ac7, Hemk1, Rnf166
